GO term: positive regulation of T cell activation via T cell receptor contact with antigen bound to MHC molecule on antigen presenting cell
Species: Bos taurus
Database: Gene Ontology annotations
Description: Any process that activates or increases the frequency, rate or extent of T cell activation via T cell receptor contact with antigen bound to MHC molecule on antigen presenting cell.
Identifier: GO:2001190
Synonyms: positive regulation of T lymphocyte activation via T cell receptor contact with antigen bound to MHC molecule on antigen presenting cell; positive regulation of T-cell activation via T cell receptor contact with antigen bound to MHC molecule on antigen presenting cell; positive regulation of T-lymphocyte activation via T cell receptor contact with antigen bound to MHC molecule on antigen presenting cell
Parent terms: is a positive regulation of immune effector process; is a positive regulation of immune response; is a positive regulation of T cell activation; is a regulation of T cell activation via T cell receptor contact with antigen bound to MHC molecule on antigen presenting cell
Regulates: positively regulates T cell activation via T cell receptor contact with antigen bound to MHC molecule on antigen presenting cell
Aspect: biological process
Evidence codes: IEA electronic annotation; ISS sequence or structural similarity

Genes annotated directly (2):
- BOLA-DMB (major histocompatibility complex, class II, DM beta): involved in, IEA
- CD81 (CD81 molecule): involved in, ISS
